# 18358739-Table1c

Organism: Homo sapiens
Source: Harmonizome dataset GeneSigDB Published Gene Signatures
Set type: PubMedID
Association: gene-PubMedID associations by PubMedID of publication reporting gene signature
Measurement: association by data aggregation

Genes (8):
MT1M NQO1 NQO2 MT2A AKR1C2 SOD2 GCLM HMOX1

Study: PMID:18358739
Link: http://genesigdb.org/genesigdb/signaturedetail.jsp?signatureId=18358739-Table1c
